# Pan-leukocyte, Skin, Cutaneous T cell lymphoma

Organism: Homo sapiens
Source: CellMarker 2.0
Tissue: Skin
Condition: Cutaneous T cell lymphoma

Marker genes (1):
- PTPRC (protein tyrosine phosphatase receptor type C): reported as CD45; experiment (PMID 34757808)

Papers: Oncostatin M can sensitize sensory neurons in inflammatory pruritus. Science translational medicine 2021 (PMID 34757808)
